Organism: Mus musculus
Source: Gene Ontology annotations
Aspect: biological process
Evidence codes: IGI genetic interaction; IMP mutant phenotype

Genes annotated directly (2):
- Lrig2 (leucine-rich repeats and immunoglobulin-like domains 2): acts upstream of or within, IGI with Pdgfrb PMID:24023893
- Fshr (follicle stimulating hormone receptor): acts upstream of or within, IMP (regulates platelet-derived growth factor receptor signaling pathway) PMID:16344272

Further genes annotated to more specific terms (28):
Apoe Phf14 Ift20 Myocd F3 Hip1 Src Nherf1 Npr2 Il1r1 Cblb Nrp1 Ptgir Il1b Ndrg4 Apod Adipoq Inppl1 F7 Lox Cbl Hgs Hip1r Glrx Ptpn2
Lrp1 Ptprj Snca

GO term: regulation of platelet-derived growth factor receptor signaling pathway
Any process that modulates the frequency, rate or extent of the platelet-derived growth factor receptor signaling pathway.
Identifier: GO:0010640
Synonyms: regulation of platelet-derived growth factor receptor signalling pathway
Parent terms: is a regulation of signal transduction
Regulates: regulates platelet-derived growth factor receptor signaling pathway
Child terms with annotated genes: positive regulation of platelet-derived growth factor receptor signaling pathway (9); negative regulation of platelet-derived growth factor receptor signaling pathway (15); regulation of platelet-derived growth factor receptor-alpha signaling pathway (5); regulation of platelet-derived growth factor receptor-beta signaling pathway (8)
